Organism: Homo sapiens
Source: MSigDB 2026.2.Hs, Human Phenotype Ontology

Members (13):
- H19 (H19 imprinted maternally expressed transcript)
- CTR9 (CTR9 component of Paf1/RNA polymerase II complex)
- KCTD1 (potassium channel tetramerization domain containing 1)
- DIS3L2 (DIS3 like 3'-5' exoribonuclease 2)
- SLC6A17 (solute carrier family 6 member 17)
- ZEB2 (zinc finger E-box binding homeobox 2)
- TRIP13 (thyroid hormone receptor interactor 13)
- TRIM28 (tripartite motif containing 28)
- REST (RE1 silencing transcription factor)
- GPC3 (glypican 3)
- WT1 (WT1 transcription factor)
- POU6F2 (POU class 6 homeobox 2)
- BRCA2 (BRCA2 DNA repair associated)

Set: HP_DUPLICATION_OF_RENAL_PELVIS
Duplication of renal pelvis. A duplication of the renal pelvis. [https://orcid.org/0000-0002-0736-9199]
Exact source: HP:0005580
